# Multiple bladder diverticula

Organism: Homo sapiens
Source: Human Phenotype Ontology gene annotations

Presence of a many diverticula (sac or pouch) in the wall of the urinary bladder.

Genes with this phenotype in their diseases (4):
- EFEMP2 (EGF-like fibulin extracellular matrix protein 2): Autosomal recessive cutis laxa type 1 (ORPHA:90349, occasional)
- FBLN5 (fibulin 5): Autosomal recessive cutis laxa type 1 (ORPHA:90349, occasional)
- LTBP1 (latent transforming growth factor beta binding protein 1): Autosomal recessive cutis laxa type 1 (ORPHA:90349, occasional)
- LTBP4 (latent transforming growth factor beta binding protein 4): cutis laxa with severe pulmonary, gastrointestinal and urinary anomalies (OMIM:613177, 3/3)

Identifier: HP:0012619
Synonyms: Multiple pouches in bladder wall
Parent terms: is a Bladder diverticulum
